Organism: Homo sapiens
Source: Enrichr library PFOCR Pathways 2023
Set type: genes read from a pathway figure of a published paper
Resource: https://pfocr.wikipathways.org/

Genes (11):
- CCL12
- CCL2 (C-C motif chemokine ligand 2)
- CXCL10 (C-X-C motif chemokine ligand 10)
- EGFR (epidermal growth factor receptor)
- IFIT1 (interferon induced protein with tetratricopeptide repeats 1)
- IFIT1BL1
- IFIT1BL2
- IFIT2 (interferon induced protein with tetratricopeptide repeats 2)
- IFNK (interferon kappa)
- IRF1 (interferon regulatory factor 1)
- STAT1 (signal transducer and activator of transcription 1)

Gene set: PMC5666906 F6
Study: PMC5666906
